3'-5' exonuclease activity
Schizosaccharomyces pombe, Gene Ontology annotations

Catalysis of the hydrolysis of ester linkages within nucleic acids by removing nucleotide residues from the 3' end.

Identifier: GO:0008408
Synonyms: 3'-5'-exonuclease activity
Parent terms: is a exonuclease activity
Child terms with annotated genes: 3'-5'-RNA exonuclease activity (21); 3'-5'-DNA exonuclease activity (7)
Aspect: molecular function
Evidence codes: IC inferred by curator; IDA direct assay; IEA electronic annotation; NAS non-traceable author statement

Genes annotated directly (4):
- cdc27 (DNA polymerase delta subunit Cdc27): contributes to, IC PMID:9326594
- rrp6 (exosome 3'-5' exoribonuclease subunit Rrp6): enables, IEA
- cdm1 (DNA polymerase delta subunit Cdm1): contributes to, IC PMID:9326594
- rex4 (exoribonuclease Rex4): enables, IEA

Shown not to apply (1):
- pol4 (DNA polymerase X family): enables, IDA PMID:16120966

Complexes and other annotated entities (1):
- Checkpoint clamp complex: enables, NAS PMID:10648611

Further genes annotated to more specific terms (26):
dis3, cdc20, mpn1, SPOM_SPBC17A3.08, rrp43, SPOM_SPBC9B6.11C, sts5, SPOM_SPBC609.01, cdc6, ccr4, rrp42, rrp45, rpm1, dis32, rex1, mre11, pog1, pan2, caf1, eri1, rrp46, rex2, rex3, apn2, meu32,
tri1
